Organism: Homo sapiens
Source: Rat Genome Database disease ontology annotations
Evidence codes: EXP inferred from experiment; IAGP association of genotype and phenotype

Genes annotated directly (2):
- FGFR2 (fibroblast growth factor receptor 2): IAGP from ClinVar PMID:25741868
- TSHZ1 (teashirt zinc finger homeobox 1): EXP from CTD; IAGP from ClinVar; IAGP from OMIM; 1 more

Disease: Congenital Aural Atresia
Identifier: DOID:9004309
Synonyms: CAA; congenital aural atresia with hyposmia; TSHZ1-RELATED CONDITION
Parent terms: is a Congenital Abnormalities
